Organism: Danio rerio
Source: Gene Ontology annotations
Aspect: cellular component
Evidence codes: IBA biological aspect of ancestor; IEA electronic annotation

Genes annotated directly (2):
- phka2: part of, IBA
- phkg1b: part of, IEA; IBA

GO term: phosphorylase kinase complex
An enzyme complex that catalyzes the phosphorylation of phosphorylase b to form phosphorylase a.
Identifier: GO:0005964
Parent terms: is a serine/threonine protein kinase complex; part of cytoplasm
